neuregulin binding
Gallus gallus, Gene Ontology annotations

Binding to a neuregulin, a member of the EGF family of growth factors.

Identifier: GO:0038132
Parent terms: is a growth factor binding
Aspect: molecular function
Evidence codes: IBA biological aspect of ancestor; IEA electronic annotation; ISS sequence or structural similarity

Genes annotated directly (4):
- ITGA6 (integrin subunit alpha 6): enables, IEA; ISS
- ERBB3 (erb-b2 receptor tyrosine kinase 3): enables, IBA; IEA
- ITGB3 (integrin subunit beta 3): contributes to, IEA
- ITGAV (integrin subunit alpha V): contributes to, IEA
